Solenopsis megergates: curated Gene Ontology annotations
Source: UniProt-GOA
Evidence codes: ISS sequence or structural similarity

extracellular region (cellular component, GO:0005576)
- Gp-9 (Pheromone-binding protein Gp-9): located in, ISS

social behavior (biological process, GO:0035176)
- Gp-9: involved in, ISS
